Gene list: Concanavalin A-like lectin/glucanase domain
Species: Homo sapiens
Database: Harmonizome dataset InterPro Predicted Protein Domain Annotations
Link: https://www.ebi.ac.uk/interpro/entry/IPR013320
Set type: protein domain
Association: protein-protein domain associations by sequence similarity to domain signatures
Measurement: association by computational motif search

Genes (216):
LGALS1, RYR2, RSPRY1, TRIM49B, LMAN1, WDFY3, COL5A1, PTPRT, PAPPA2, EGFL6, NPTX1, HERC1, CLC, SPSB1, SLIT2, NELL1, BTNL9, BSPRY, TSPEAR, CNTNAP5, FAT3, COL21A1, COL22A1, SPSB4, PTX3,
SLIT3, TRIM69, CNTNAP3, SPRYD3, FSD2, CLSTN3, TRIM58, TRIM21, RFPL4B, HNRNPUL1, NBEAL2, MDGA2, TRIM47, COL16A1, FBXO45, TRIM41, CRB2, CMYA5, BTN3A1, LMAN2L, PTPRU, LMAN2, RNF39, NPTXR, SVEP1,
NRXN3, LGALS3, COL27A1, LAMA4, COL11A2, TRIM11, TRIM35, LGALS8, SPRYD4, LGALS4, ADGRD2, TRIM27, AGRN, FSD1L, CALR3, COL24A1, PROS1, LRBA, ALK, SPSB2, FAT2, CELSR1, LAMA3, TRIM64, BTN1A1,
HNRNPU, COL19A1, PTX4, SHBG, COMP, SLIT1, ERMAP, TRIM16L, TRIM60, NBEAL1, LGALS16, RFPL2, MEP1B, LGALS9B, HSPG2, THBS2, COL12A1, GRIFIN, MID2, COL9A1, APCS, TRIM65, TRIM39, PTPRM, LGALS9,
LAMA5, EYS, RANBP9, TRIM51, BTNL8, TRIM38, TRIM14, CELSR3, LGALS7, TRIM49C, TRIM68, NBEA, LGALS2, COL14A1, TRIM72, CELSR2, LGALS14, LAMA1, TRIM4, RFPL4AL1, THBS4, LGALS12, LOC101930235, FAT1, ADGRD1,
CANX, TRIM22, RNF123, COL18A1, MDGA1, RANBP10, SPSB3, TRIM67, SPRYD7, TRIM49, MAMDC2, CLSTN1, TRIM26, ADGRV1, LAMA2, NEURL4, CNTNAP2, NRP2, EGFLAM, NPNT, NRXN1, THBS3, LGALS13, PTPRK, NRP1,
MEFV, MAMDC4, TRIM50, USH2A, RYR3, LMAN1L, ADGRG6, TMPRSS15, RYR1, TRIM5, TRIM9, COL15A1, COL5A3, TRIML2, TRIM25, CRP, THBS1, FAT4, TRIM64B, NPTX2, CNTNAP4, TRIM43, TRIM16, CLGN, ADGRG4,
TRIML1, COL20A1, RNF135, TRIM15, CLSTN2, NRXN2, BTN2A1, RFPL3, GAS6, SEL1L3, MEP1A, CALR, COL11A1, CRB1, FSD1, LGALSL, BTN3A3, TRIM62, TRIM17, BTN2A2, RFPL4A, BTNL3, NELL2, RFPL1, MID1,
ZAN, TRIM34, PAPPA, CNTNAP1, TRIM46, TRIM77, CSPG4, TRIM36, TRIM10, LGALS9C, DDX1, TRIM43B, TRIM6, TRIM7, ASH2L, HNRNPUL2
